# Alkylthioltransferases (ATHT)

Organism: Drosophila melanogaster
Source: FlyBase gene groups

Members (2):
- CG6345 (uncharacterized protein)
- CG6550 (uncharacterized protein)

Identifier: FBgg0002088
Parent terms: subgroup of Sulfur-containing group transferases (TTSG)
